Klippel-Feil syndrome 3
Danio rerio, Alliance of Genome Resources disease annotations

A Klippel-Feil syndrome that has material basis in heterozygous mutation in the GDF3 gene on chromosome 12p13.

Identifier: DOID:0080591
Synonyms: KFS3; Klippel-Feil syndrome 3, autosomal dominant
Parent terms: is a autosomal dominant disease; is a Klippel-Feil syndrome
Evidence codes: IEA electronic annotation

Associated genes (1):
- gdf3 (growth differentiation factor 3): implicated via orthology, IEA based on GDF3 (Hsa)
